Organism: Homo sapiens
Source: Harmonizome dataset DisGeNET Gene-Disease Associations
Set type: disease
Association: gene-disease associations curated from genetic association studies
Measurement: genetic association by data aggregation from genome-wide association and other genetic association studies

Genes (16):
APC, AR, CREG1, CTNNB1, FGF2, GSTM1, HIF1A, HRAS, IL6, KIT, NSF, PDGFA, SRC, SUPT16H, TP53, VEGFA

Gene set: Nasopharyngeal Angiofibroma
disease cluster belonging to disease group cancer (Genetic Association Database)
Link: https://www.disgenet.org/browser/0/1/0/C1367536
